Disease: transient bullous dermolysis of the newborn
Species: Rattus norvegicus
Database: Alliance of Genome Resources disease annotations
Description: An epidermolysis bullosa dystrophica characterized by generalized blistering at birth that usually regresses by 6 to 24 months of age that has material basis in heterozygous, compound heterozygous or homozygous mutation in COL7A1 on chromosome 3p21.31.
Identifier: DOID:0111345
Synonyms: DEB-BDN; DEB, bullous dermolysis of the newborn; dystrophic epidermolysis bullosa, dominant neonatal; dystrophic epidermolysis bullosa, neonatal; epidermolysis bullosa dystrophica, dominant neonatal form; epidermolysis bullosa dystrophica, neonatal form
Parent terms: is a autosomal recessive disease; is a epidermolysis bullosa dystrophica
Evidence codes: IEA electronic annotation

Associated genes (1):
- Col7a1 (collagen type VII alpha 1 chain): implicated via orthology, IEA based on COL7A1 (Hsa)
